anodontia
Rattus norvegicus, Rat Genome Database disease ontology annotations

A tooth disease that is characterized by complete absence of permanent teeth.

Identifier: DOID:13714
Synonyms: complete absence of teeth; developmental absence of tooth; selective tooth agenesis with or without orofacial cleft; total anodontia of permanent and deciduous teeth
Parent terms: is a tooth agenesis
Child terms with annotated genes: hypomyelinating leukodystrophy 7 (7); Axenfeld-Rieger syndrome type 1 (2); solitary median maxillary central incisor (5); Schopf-Schulz-Passarge syndrome (1); GAPO syndrome (1); hypohidrotic ectodermal dysplasia (11); tooth and nail syndrome (1); SHORT STATURE, OLIGODONTIA, DYSMORPHIC FACIES, AND MOTOR DELAY (1); Dilated Cardiomyopathy with Woolly Hair, Keratoderma, and Tooth Agenesis (1); Anodontia of Permanent Dentition (1); Oligodontia-Colorectal Cancer Syndrome (2)
Evidence codes: ISO sequence orthology

Genes annotated directly (11):
- Eda (ectodysplasin-A): ISO from ClinVar PMID:28492532
- Msx1 (msh homeobox 1): ISO from CTD; ISO from ClinVar PMID:24914010; ISO PMID:8696335
- Edar (ectodysplasin-A receptor): ISO from ClinVar PMID:10431241
- Pax9 (paired box 9): ISO from ClinVar PMID:12605438
- Mmp9 (matrix metallopeptidase 9): ISO PMID:24351915
- Dkk1 (dickkopf WNT signaling pathway inhibitor 1): ISO PMID:22984994
- Ltbp3 (latent transforming growth factor beta binding protein 3): ISO from CTD PMID:19344874
- Gli3 (GLI family zinc finger 3): ISO PMID:22984994
- Axin2 (axin 2): ISO from ClinVar
- Mmp13 (matrix metallopeptidase 13): ISO PMID:24351915
- Irx5 (iroquois homeobox 5): ISO from CTD PMID:22581230

Further genes annotated to more specific terms (29):
Polr3gl, Elmod3, Traf6, Wnt10a, Antxr1, Pitx2, Kdf1, Ikbkg, Polr3a, Dsp, Ift172, Sbds, Polr3b, EdaraddswhKyo, Edaradd, Nfkbia, Chek2, Hmgn2, Cst6, Plxna1, Ep300, Shh, Lef1, Mvk, Tgfbr2,
Tymp, Foxa2, Six3, Cdh1
